Disease: primary autosomal recessive microcephaly 31
Species: Xenopus laevis
Database: Alliance of Genome Resources disease annotations
Description: A primary autosomal recessive microcephaly that is characterized by progressive small head circumference and poor overall postnatal growth and that has material basis in homozygous mutation in the CDK4 gene on chromosome 12q14.
Identifier: DOID:0051074
Synonyms: MCPH31
Parent terms: is a autosomal recessive primary microcephaly
Evidence codes: IEA electronic annotation

Associated genes (1):
- cdk4.S (cyclin-dependent kinase 4 S homeolog): implicated via orthology, IEA based on CDK4 (Hsa)
